# Lymph node_CT1_Th17 cell

Organism: Homo sapiens
Source: Harmonizome dataset HuBMAP ASCT+B Augmented with RNA-seq Coexpression
Set type: cell type
Association: gene-cell type associations from curated genetic association studies
Measurement: association by various assays and literature curation

Genes (21):
- CCR6 (C-C motif chemokine receptor 6)
- CD2 (CD2 molecule)
- CD247 (CD247 molecule)
- CD3D (CD3 delta subunit of T-cell receptor complex)
- CD3E (CD3 epsilon subunit of T-cell receptor complex)
- CD4 (CD4 molecule)
- CD5 (CD5 molecule)
- CD8A (CD8 subunit alpha)
- GNLY (granulysin)
- GZMA (granzyme A)
- GZMB (granzyme B)
- GZMH (granzyme H)
- GZMK (granzyme K)
- ICOS (inducible T cell costimulator)
- ID2 (inhibitor of DNA binding 2)
- IL7R (interleukin 7 receptor)
- JAML (junction adhesion molecule like)
- KLRB1 (killer cell lectin like receptor B1)
- PRF1 (perforin 1)
- TRAT1 (T cell receptor associated transmembrane adaptor 1)
- TRBC1 (T cell receptor beta constant 1)
